Transcription factor: Emx2 (empty spiracles homeobox 2)
Species: Mus musculus
Database: TFLink, small- and large-scale evidence

Targets (2):
Alx1 Pax6
